MP_INCREASED_SUSCEPTIBILITY_TO_AUTOIMMUNE_DIABETES
Mus musculus, MSigDB 2026.2.Mm, Mammalian Phenotype Ontology

greater likelihood that an organism will develop inflammatory pancreatic disease resulting from the body attacking and destroying the insulin-producing beta islet cells of the pancreas

Exact source: MP:0004803

Members (18):
Aire, Cd274, Cd28, Cd38, Cd86, E2f1, Ighm, Il2, Ins2, Irak3, Lepr, Mcph1, Pdcd1lg2, Ptprn, Tlr5, Tnfsf10, Vdr, Vtcn1
